lymphocyte aggregation
Mus musculus, Gene Ontology annotations

The adhesion of one lymphocyte to one or more other lymphocytes via adhesion molecules.

Identifier: GO:0071593
Parent terms: is a leukocyte aggregation
Child terms with annotated genes: T cell aggregation (1)
Aspect: biological process
Evidence codes: IEA electronic annotation; IMP mutant phenotype; ISO sequence orthology

Genes annotated directly (3):
- Rac2 (Rac family small GTPase 2): involved in, IEA; ISO
- Jam2 (junction adhesion molecule 2): involved in, ISO
- Stk10 (serine/threonine kinase 10): involved in, IMP PMID:10692593

Further genes annotated to more specific terms (1):
Msn
